Set: response to superoxide (GO:0000303)
Species: Caenorhabditis elegans
Database: WormEnrichr library GO Biological Process 2018
Set type: genes annotated to a Gene Ontology biological process

Genes (9):
eat-3, frh-1, gcs-1, gsr-1, gsto-1, pmk-1, rad-8, sek-1, skn-1
